Set: MYC
Species: Homo sapiens
Database: Enrichr library Transcription Factor PPIs
Set type: proteins that physically interact with the named protein or belong to its complex

Genes (957):
AASS, ABCA1, ABCA9, ABCB1, ABCB7, ABI3BP, ABRA, ACACA, ACACB, ACOT8, ACTB, ACTC1, ACTG1, ACTL6A, ADAMTS20, ADIPOR1, ADNP, AFAP1, AGK, AGPAT1, AHNAK, AHNAK2, AIFM2, AJAP1, AKAP6,
AKAP8, AKAP8L, ALDH18A1, ALDH1B1, ALDOA, ALPK1, ALPK3, AMOTL2, ANGPTL4, ANLN, ANXA2, AP2A1, AP2S1, AP3D1, AP4B1, APC, ARCN1, ARF1, ARF4, ARFGAP1, ARFGEF2, ARG1, ARHGEF2, ARID4B, ARID5B,
ARL1, ARMC6, ARSB, ASPM, ASS1, ASXL1, ATAD2, ATAD3B, ATM, ATP1A1, ATP2A2, ATP5F1C, ATP5F1D, ATP5MF, ATP5PO, ATP6V1D, ATP6V1H, AXIN1, BAHCC1, BCL2, BCO1, BCR, BICRA, BIN1, BMPR1A,
BNIP2, BOK, BPTF, BRCA1, BRD10, BRD3, BRD4, BRD7, BRD8, BRF1, BRWD1, BTAF1, BTK, BTRC, BUB1, C1QBP, C4A, CACNA1G, CALCOCO2, CALD1, CALM1, CALM3, CAMK1G, CAMK2D, CAMK2G,
CARM1, CAVIN1, CAVIN3, CBFB, CCM2L, CCN1, CCND1, CCNH, CCNK, CCNT1, CCT2, CCT3, CCT4, CCT5, CCT6A, CCT8, CD6, CDC26, CDC42EP1, CDC6, CDCA7L, CDH5, CDK1, CDK12, CDK2,
CDK4, CDK5, CDK5RAP2, CDK6, CDK8, CDK9, CDKN2A, CDKN2B, CDR2, CDV3, CDYL, CEBPA, CEBPB, CEBPZ, CECR2, CENPO, CENPV, CEP170, CEP55, CEP57, CEPT1, CFAP91, CFL1, CHAF1B, CHCHD3,
CHD4, CHD5, CHTF18, CHUK, CIP2A, CKAP4, CLEC11A, CLSTN1, CNMD, CNOT11, CNOT4, CNTN5, COPB2, COPG1, COPG2, CPS1, CPSF1, CPSF2, CRADD, CREB1, CREBBP, CROCC, CSE1L, CSF1, CSNK1E,
CSNK2A1, CSNK2A2, CSPP1, CTBP1, CTCF, CTNNB1, CTNND1, CTPS1, CTR9, CTSD, CUL1, CUL4A, CXCL8, CXXC1, CYBA, CYC1, CYP2U1, DACT1, DCLK1, DCTN1, DDB1, DDB2, DDX1, DDX17, DDX20,
DDX24, DDX3X, DDX47, DDX51, DDX52, DENND3, DENND6B, DHX15, DHX37, DHX58, DIAPH3, DIMT1, DIP2B, DIRAS2, DMAP1, DNAAF5, DNAH8, DNAJA2, DNAJA3, DNAJB11, DNAJB12, DNAJB6, DNM2, DNMT3A, DOCK7,
DPM1, DSP, DUSP15, DYNC1H1, DYNC1LI1, DYNLRB1, ECPAS, ECSIT, ECT2, EEF1G, EFNA5, EFNB1, EFTUD2, EHHADH, EIF3E, EIF3I, EIF4A1, EIF4E, EIF4ENIF1, ELAVL1, ELF3, ELFN1, ELP1, EP300, EP400,
EPC1, EPC2, EPPK1, ERBIN, ERC1, ERCC3, ERP44, ESR1, ETFA, ETV3, ETV6, EXOC1, EXOC3, EXOC4, EXOSC1, EXPH5, FAF2, FAM117B, FAM131C, FANCD2, FANCI, FANCM, FASTKD1, FASTKD2, FBL,
FBXO5, FBXO8, FBXW7, FBXW8, FERMT3, FHL2, FLNA, FN1, FOS, FOSL1, FOSL2, FOXC2, FOXO3, FOXP1, FRMD6, FRMPD4, FZD10, FZR1, GABRR1, GALR3, GANAB, GCDH, GCHFR, GCN1, GEMIN4,
GEMIN5, GFPT1, GIGYF2, GLI1, GLUD2, GNL3, GNRHR, GPR158, GPX2, GRK1, GRK3, GSK3A, GSK3B, GTF2B, GTF2F1, GTF2H4, GTF2I, GTF3C1, GTF3C2, GTF3C3, GTF3C4, H1-1, H2AC4, H2AZ1, H2BC13,
H2BC14, H3-3B, H4C15, HACL2, HADHB, HASPIN, HAUS7, HBP1, HCFC2, HCK, HDAC1, HDAC2, HDAC3, HEATR1, HEATR3, HECTD3, HELLS, HELZ, HIF1A, HIGD1A, HIRA, HK1, HNRNPA0, HNRNPC, HNRNPF,
HNRNPK, HNRNPU, HOXA10, HOXB5, HPS1, HSD17B4, HSP90AA1, HSPA1A, HSPA1B, HSPA8, HSPB1, HSPD1, HSPH1, HUWE1, ICA1, IDH3A, IDH3B, IDH3G, IGF2BP1, IGF2BP2, IGF2BP3, IGF2R, IK, IKBKG, IKZF2,
IL16, IL1B, IL4R, IMMT, INSM1, IPO11, IPO13, IPO4, IPO7, IPO9, IQCE, IQGAP1, IQGAP2, IQGAP3, IRAK1, IRS2, IRS4, ITGAL, ITGB5, JUN, KALRN, KANK2, KARS1, KAT2A, KAT2B,
KAT5, KCNG3, KDM5B, KIAA0319, KIDINS220, KIF12, KIF18A, KIF20B, KIF25, KLF10, KLF5, KLHL5, KNDC1, KPNA2, KPNA4, KPNB1, LAS1L, LATS1, LBR, LBX2, LCN12, LDOC1, LEF1, LGALS1, LGALS7B,
LIMK2, LIMS1, LMNA, LMO7, LONP1, LOX, LRP1B, LRPPRC, LRRC59, LUZP1, MAGEB10, MAGED2, MAGI1, MAP1A, MAP2K1, MAP2K3, MAP2K7, MAP3K1, MAP3K13, MAP3K5, MAP3K7, MAP7D1, MAPK1, MAPK10, MAPK14,
MAPK3, MAPK7, MAPK8, MAPK9, MAPKAP1, MARS1, MAST4, MATK, MATN4, MATR3, MAX, MCF2L2, MCL1, MCM3, MCM4, MCM7, MCTP2, MDN1, MED1, MED12, MED12L, MED14, MED16, MEN1, METTL13,
MFGE8, MFHAS1, MIB1, MICALL2, MIDEAS, MIPEP, MKLN1, MLH1, MLH3, MMS19, MNT, MOGS, MOK, MRGBP, MRPL14, MRPL53, MRPL58, MRPS22, MRPS34, MRTFA, MSH2, MSH3, MSH6, MTHFD1L, MTOR,
MTRF1, MUC3A, MUC5AC, MXD1, MXI1, MYBBP1A, MYCBP, MYCBP2, MYLK, MYLK3, MYO18A, MYO1B, MYO1D, MYO3B, MYO5A, MYO5C, MYO9A, MYO9B, MZT2B, NABP2, NAIP, NAP1L1, NAV2, NAV3, NCAPD3,
NCAPG2, NCOR1, NCOR2, NDUFA5, NDUFA8, NDUFAF3, NDUFS1, NDUFS2, NDUFS3, NECAB3, NEIL1, NEK11, NEK2, NEK9, NFE2L2, NFIL3, NFKB2, NFYB, NFYC, NLRX1, NMI, NOC2L, NOL11, NOL9, NOMO2,
NONO, NOP56, NPC1L1, NPR1, NPTX2, NQO2, NR1H3, NRDC, NRXN3, NTRK1, NUCB1, NUCLEOLIN, NUP133, NUP153, NUP188, NUP205, NUP93, NUP98, OAT, OBSCN, OPA1, OPHN1, OTUD4, P3H1, P4HA1,
PABIR2, PADI2, PAK2, PAK6, PALD1, PARP10, PBK, PCBD1, PCBP1, PCBP2, PDCD11, PDHA2, PDK1, PDLIM4, PDLIM7, PDS5A, PDS5B, PDZD2, PELO, PES1, PFDN2, PFDN5, PGAP1, PGD, PHF20,
PHF6, PHLDB2, PI4KB, PIAS2, PIM1, PIM2, PIN1, PITX2, PKM, PKN1, PLA2G4A, PLAU, PLEKHH1, PLK1, PLOD2, PLOD3, PML, POLA1, POLD1, POLE, POLG, POLH, POLR1A, POLR2A, POLR2B,
POLR2E, POLR2I, POLR3A, POP4, PPA2, PPIP5K2, PPP1CA, PPP1R15A, PPP1R2, PPP2CA, PPP2R3B, PPP2R5A, PPP6C, PPT1, PRC1, PRDX1, PREX2, PRG4, PRKAR1B, PRKDC, PRPF6, PRPF8, PRR11, PRRC2A, PSMA1,
PSMA2, PSMA3, PSMA4, PSMA5, PSMA7, PSMB1, PSMB3, PSMB4, PSMB5, PSMC1, PSMC2, PSMC3, PSMC4, PSMC5, PSMC6, PSMD2, PSMD3, PSMD4, PSME4, PTBP1, PTGES2, PTP4A2, PTPN11, PTPN14, PTPN9,
QPCTL, RAB11FIP5, RAD21, RAD50, RAF1, RAG1, RALGAPA1, RANBP2, RARS1, RASGRF1, RASSF7, RB1, RBFA, RBFOX2, RBL1, RBM10, RBM39, RBMS2, RBPJ, RCN1, RCOR3, RELA, REV1, RFC1, RFC2,
RFC3, RFC4, RFC5, RFX7, RIF1, RIMS2, RIN3, RIOX2, RNF115, RNF130, RNGTT, RNH1, ROBO2, RPL11, RPL13, RPL26L1, RPN1, RPN2, RPP30, RPRD2, RPS16, RPS2, RPS21, RPS27A, RPS27L,
RRM1, RRP1B, RUNX1, RUNX2, RUVBL1, RUVBL2, SACS, SAMD9L, SAP130, SARS1, SBNO2, SCD, SCO2, SCYL1, SDC4, SDF2L1, SDF4, SDHA, SDK1, SEC11C, SEC31B, SEC61A1, SERPINH1, SET, SETX,
SF3B1, SF3B3, SGO2, SH3BP4, SH3KBP1, SH3RF1, SHANK2, SHE, SHOC2, SIPA1L3, SIRT1, SIRT2, SKIC2, SKP1, SKP2, SLC1A4, SLC25A1, SLC25A10, SLC25A11, SLC25A12, SLC25A13, SLC25A26, SLC25A3, SLIT2, SMAD2,
SMAD3, SMARCA2, SMARCA4, SMARCA5, SMARCAD1, SMARCB1, SMARCC1, SMARCC2, SMC1A, SMC2, SMC3, SMC4, SMC6, SMTN, SMYD4, SNIP1, SNRNP200, SNRNP70, SNRPC, SNRPD2, SNRPF, SNW1, SNX19, SORBS1, SOS1,
SP1, SPAG9, SPATA31E1, SPEG, SPTLC1, SQOR, SQSTM1, SRP14, SRP9, SSBP1, SSR1, SSR4, ST6GALNAC6, STAG2, STAT1, STUB1, SUCLG1, SUCLG2, SULF2, SULT1A2, SUMO2, SUPT3H, SUV39H1, SUZ12, SYNE1,
TADA2A, TADA3, TAF10, TAF12, TAF1B, TAF2, TAF5, TAF5L, TAF6L, TAF9, TBL2, TBP, TCF12, TCP1, TDG, TENM2, TEX2, TF, TFAM, TFAP2A, TFAP2B, TFAP2C, TIAM1, TIE1, TKT,
TMEM131L, TMEM33, TMPO, TMPRSS11A, TNFRSF18, TNPO1, TNPO3, TNR, TNS2, TONSL, TOP1, TOP2A, TP53, TP53BP1, TP73, TPH1, TPP1, TRABD2A, TRAK1, TRAP1, TRIB1, TRIM21, TRIM28, TRIM32, TRIP13,
TRMT1L, TRPC4AP, TRPM1, TRRAP, TSIX, TSN, TTC27, TTN, TUBA1A, TUBA1B, TUBA3C, TUBA4A, TUBA8, TUBB, TUBB3, TUBB6, TUBG1, TUBGCP2, TUBGCP4, TUFM, TUT4, TXK, TXN, U2SURP, UBA1,
UBB, UBC, UBE2I, UBE2L3, UBE3C, UBR2, UBTF, UNC45A, UQCRFS1, USP10, USP28, USP36, USP48, USP9X, UST, UTP15, VDR, VHL, WDFY3, WDR5, WDR77, WEE1, WEE2, WIPF1, WNK1,
XDH, XKRX, XPO1, XPO5, XPO7, XPOT, XRCC5, XRCC6, XRN1, XYLT1, YAF2, YBX1, YEATS4, YES1, YWHAB, YWHAE, YWHAQ, YY1, ZBTB17, ZBTB40, ZC3H18, ZC3H7B, ZFHX3, ZNF106, ZNF121,
ZNF281, ZNF354B, ZNF541, ZNF586, ZNF703, ZNF740, ZZEF1
